alpha-(1->3)-fucosyltransferase activity
Danio rerio, Gene Ontology annotations

Catalysis of the transfer of an L-fucosyl group from GDP-beta-L-fucose to an acceptor molecule to form an alpha-(1->3) linkage.

Identifier: GO:0046920
Synonyms: alpha(1,3)-fucosyltransferase activity; alpha-(1,3)-fucosyltransferase activity; alpha-1,3-fucosyltransferase activity
Parent terms: is a fucosyltransferase activity
Child terms with annotated genes: 4-galactosyl-N-acetylglucosaminide 3-alpha-L-fucosyltransferase activity (9)
Aspect: molecular function
Evidence codes: IBA biological aspect of ancestor; IEA electronic annotation

Genes annotated directly (2):
- pofut3 (protein O-fucosyltransferase 3): enables, IEA; IBA
- pofut4 (protein O-fucosyltransferase 4): enables, IEA; IBA

Further genes annotated to more specific terms (9):
ft1 ft2 fut9b.1 fut9b.2 fut9b.3 fut9b.5 fut9b.6 si:ch1073-440p11.2 zmp:0000001132
